# cytochrome-c oxidase deficiency disease

Organism: Rattus norvegicus
Source: Rat Genome Database disease ontology annotations
Evidence codes: ISO sequence orthology; ISS sequence or structural similarity

A mitochondrial metabolism disease that is characterized by deficiency of cytochrome c oxidase, myopathy, hepatomegaly, hypertrophic cardiomyopathy, lactic acidosis, and Leigh syndrome, and is caused by mutations related to oxidative phosphorylation.

Genes annotated directly (12):
- mt-Co1 (cytochrome c oxidase I, mitochondrial): ISO from ClinVar PMID:32906214
- Taco1 (translational activator of cytochrome c oxidase I): ISO from CTD PMID:19503089; ISO from ClinVar PMID:28492532
- Fastkd2 (FAST kinase domains 2): ISO from CTD; ISO from ClinVar PMID:25741868
- Cox10 (cytochrome c oxidase assembly factor heme A:farnesyltransferase COX10): ISO from CTD; ISO from ClinVar PMID:22592081; ISS from MouseDO
- Cox6b1 (cytochrome c oxidase subunit 6B1): ISO from CTD; ISO from ClinVar PMID:25741868
- Surf1 (SURF1, cytochrome c oxidase assembly factor): ISO from CTD; ISO from ClinVar PMID:10443880
- Sco1 (synthesis of cytochrome C oxidase 1): ISO from CTD; ISS from MouseDO
- Cox20 (cytochrome c oxidase assembly factor COX20): ISO from ClinVar PMID:25741868
- Lrpprc (leucine-rich pentatricopeptide repeat containing): ISO PMID:12529507
- mt-Co3 (cytochrome c oxidase III, mitochondrial): ISO from ClinVar PMID:12414820
- mt-Co2 (cytochrome c oxidase II, mitochondrial): ISO from ClinVar PMID:10205264
- Cox15 (cytochrome c oxidase assembly factor COX15): ISO from CTD

Further genes annotated to more specific terms (69):
Atp2b2, Atp5po, Bcs1l, Coa3, Coa5, Coa6, Coa8, Col6a3, Coq9, Cox11, Cox14, Cox16, Cox18, Cox4i1, Cox5a, Cox6a2, Cox8a, Coxfa4, Dlat, Dld, Echs1, Ercc8, Fars2, Fbxl4, Foxred1,
Gfm1, Gfm2, Htra2, Iars2, Kgd4, Lipt1, mt-Atp6, mt-Atp8, mt-Cytb, mt-Nd1, mt-Nd2, mt-Nd3, mt-Nd4, mt-Nd4l, mt-Nd5, mt-Nd6, Mtfmt, Ndufa10, Ndufa12, Ndufa9, Ndufaf2, Ndufaf5, Ndufaf6, Ndufs1, Ndufs2,
Ndufs3, Ndufs4, Ndufs7, Ndufs8, Ndufv1, Parl, Pc, Pdha1, Pet100, Pet117, Pyroxd2, Sdha, Sdhc, Serac1, Slc19a3, Sod2, Timmdc1, Tpk1, Vps13d

Identifier: DOID:3762
Synonyms: complex IV deficiencies; complex IV deficiency; Cox Deficiencies; Cox Deficiency; cytochrome-c oxidase deficiencies; cytochrome-c oxidase deficiency
Parent terms: is a mitochondrial metabolism disease
Child terms with annotated genes: COX deficiency, infantile mitochondrial myopathy (3); mitochondrial complex IV deficiency nuclear type 23 (1); COX deficiency, benign infantile mitochondrial myopathy (21); Leigh disease (64); mitochondrial complex IV deficiency nuclear type 25 (1)
